# protein-arginine N-methyltransferase activity

Organism: Gallus gallus
Source: Gene Ontology annotations
Aspect: molecular function
Evidence codes: IBA biological aspect of ancestor; IEA electronic annotation

Catalysis of the reaction: S-adenosyl-L-methionine + (protein)-arginine = S-adenosyl-L-homocysteine + (protein)-N-methyl-arginine.

Genes annotated directly (6):
- FBXO11 (F-box protein 11): enables, IEA
- PRMT1 (protein arginine methyltransferase 1): enables, IEA
- PRMT3 (protein arginine methyltransferase 3): enables, IEA; IBA
- PRMT5 (protein arginine methyltransferase 5): enables, IEA
- PRMT7 (protein arginine methyltransferase 7): enables, IEA; IBA
- PRMT9 (protein arginine methyltransferase 9): enables, IEA; IBA

Further genes annotated to more specific terms (2):
- METTL23 (methyltransferase like 23)
- NDUFAF7 (NADH:ubiquinone oxidoreductase complex assembly factor 7)

Identifier: GO:0016274
Synonyms: PRMT activity
Parent terms: is a protein methyltransferase activity; is a arginine N-methyltransferase activity
Child terms with annotated genes: protein-arginine omega-N monomethyltransferase activity (2); protein-arginine omega-N asymmetric methyltransferase activity (3); protein-arginine omega-N symmetric methyltransferase activity (4); histone H3R17 methyltransferase activity (1); histone H4R3 methyltransferase activity (3)
